# Charcot-Marie-Tooth disease type 1C

Organism: Xenopus tropicalis
Source: Alliance of Genome Resources disease annotations
Evidence codes: IEA electronic annotation

A Charcot-Marie-Tooth disease type 1 that has material basis in heterozygous mutation in the LITAF gene on chromosome 16p13.

Associated genes (1):
- litaf (lipopolysaccharide-induced TNF factor): implicated via orthology, IEA based on LITAF (Hsa), Litaf (Mmu)

Identifier: DOID:0110151
Synonyms: Charcot-Marie-Tooth disease, demyelinating, type 1C; CHARCOT-MARIE-TOOTH DISEASE, TYPE IC; Charcot-Marie-Tooth neuropathy, type 1C; CMT1C; CMT, slow nerve conduction type C; hereditary motor and sensory neuropathy type 1C
Parent terms: is a Charcot-Marie-Tooth disease type 1; is a autosomal dominant disease
